# Increased circulating IgA concentration

Organism: Homo sapiens
Source: Human Phenotype Ontology gene annotations

An abnormally increased level of immunoglobulin A in blood.

Genes with this phenotype in their diseases (37):
- ARPC5 (actin related protein 2/3 complex subunit 5): immunodeficiency 113 with autoimmunity and autoinflammation (OMIM:620565, 2/2)
- CARD10 (caspase recruitment domain family member 10): immunodeficiency 89 and autoimmunity (OMIM:619632, 1/2)
- CASP10 (caspase 10): Autoimmune lymphoproliferative syndrome (ORPHA:3261, occasional); autoimmune lymphoproliferative syndrome type 2A (OMIM:603909)
- CCND1 (cyclin D1): Multiple myeloma (ORPHA:29073, occasional)
- CD247 (CD247 molecule): immunodeficiency 25 (OMIM:610163, 1/1)
- CD40LG (CD40 ligand): hyper-IgM syndrome type 1 (OMIM:308230, 1/5)
- COPZ1 (coat protein complex I subunit zeta 1): severe congenital neutropenia 12 (OMIM:621439, 2/3)
- DMRT2 (doublesex and mab-3 related transcription factor 2): spondylocostal dysostosis 7 (OMIM:621523, 1/1)
- FAS (Fas cell surface death receptor): Autoimmune lymphoproliferative syndrome (ORPHA:3261, occasional); autoimmune lymphoproliferative syndrome type 1 (OMIM:601859)
- FASLG (Fas ligand): Autoimmune lymphoproliferative syndrome (ORPHA:3261, occasional); autoimmune lymphoproliferative syndrome type 1 (OMIM:601859)
- FLT3LG (fms related receptor tyrosine kinase 3 ligand): immunodeficiency 125 (OMIM:620926, 1/1)
- GTF2H5 (general transcription factor IIH subunit 5): trichothiodystrophy 3, photosensitive (OMIM:616395, 1/1)
- IKBKG (inhibitor of nuclear factor kappa B kinase regulatory subunit gamma): immunodeficiency 33 (OMIM:300636, 1/2); ectodermal dysplasia and immunodeficiency 1 (OMIM:300291, 7/8)
- IL12A (interleukin 12A): Primary biliary cholangitis (ORPHA:186, occasional)
- IL12RB1 (interleukin 12 receptor subunit beta 1): Primary biliary cholangitis (ORPHA:186, occasional)
- IL7R (interleukin 7 receptor): T-B+NK+ severe combined immunodeficiency due to IL-7Ralpha deficiency (ORPHA:169154, occasional)
- IRF1 (interferon regulatory factor 1): immunodeficiency 117 (OMIM:620668, 1/2)
- IRF5 (interferon regulatory factor 5): Primary biliary cholangitis (ORPHA:186, occasional)
- ITPR3 (inositol 1,4,5-trisphosphate receptor type 3): immunodeficiency 133 (OMIM:621254, 2/2)
- MMEL1 (membrane metalloendopeptidase like 1): Primary biliary cholangitis (ORPHA:186, occasional)
- MVK (mevalonate kinase): hyperimmunoglobulinemia D with periodic fever (OMIM:260920, 26/40); Hyperimmunoglobulinemia D with periodic fever (ORPHA:343, very frequent)
- NLRP1 (NLR family pyrin domain containing 1): autoinflammation with arthritis and dyskeratosis (OMIM:617388, 1/3)
- OTULIN (OTU deubiquitinase with linear linkage specificity): autoinflammation, panniculitis, and dermatosis syndrome, autosomal recessive (OMIM:617099, 3/3)
- PDCD1 (programmed cell death 1): autoimmune disease with susceptibility to mycobacterium tuberculosis (OMIM:621004, 1/1)
- PGM3 (phosphoglucomutase 3): PGM3-CDG (ORPHA:443811, occasional)
- POMP (proteasome maturation protein): proteasome-associated autoinflammatory syndrome 2 (OMIM:618048, 2/2)
- POU2AF1 (POU class 2 homeobox associating factor 1): Primary biliary cholangitis (ORPHA:186, occasional)
- PSMB8 (proteasome 20S subunit beta 8): proteasome-associated autoinflammatory syndrome 1 (OMIM:256040, 3/3)
- RASGRP1 (RAS guanyl releasing protein 1): immunodeficiency 64 (OMIM:618534, 2/2)
- SEC61A1 (SEC61 translocon subunit alpha 1): severe congenital neutropenia 11 (OMIM:620674, 1/1)
- SPIB (Spi-B transcription factor): Primary biliary cholangitis (ORPHA:186, occasional)
- STIM1 (stromal interaction molecule 1): combined immunodeficiency due to STIM1 deficiency (OMIM:612783, 1/3)
- STING1 (stimulator of interferon response cGAMP interactor 1): STING-associated vasculopathy with onset in infancy (OMIM:615934, 5/5)
- TNFSF15 (TNF superfamily member 15): Primary biliary cholangitis (ORPHA:186, occasional)
- TNPO3 (transportin 3): Primary biliary cholangitis (ORPHA:186, occasional)
- TRAF3 (TNF receptor associated factor 3): immunodeficiency 132B (OMIM:621096, 2/9)
- WAS (WASP actin nucleation promoting factor): Wiskott-Aldrich syndrome (OMIM:301000); thrombocytopenia 1 (OMIM:313900)

Identifier: HP:0003261
Synonyms: Elevated IgA; Elevated serum IgA; IgA hypergammaglobulinemia; Increased circulating IgA level; Increased levels of IgA; Increased serum IgA
Parent terms: is a Increased circulating immunoglobulin concentration; is a Abnormal circulating IgA concentration
